Phenotype: acetylcholinesterase inhibitor resistant
Species: Caenorhabditis elegans
Database: WormBase phenotype annotations
Description: Animals fail to respond to the concentration of acetylcholinesterase inhibitor that elicits a response in control animals. Alternatively, animals require increased concentration or longer exposure to this compound to elicit the response compared to control animals.
Identifier: WBPhenotype:0001289
Parent terms: is a drug resistant; is a acetylcholinesterase inhibitor response variant
Child terms with annotated genes: aldicarb resistant (249); lannate resistant (3)

Genes whose perturbation gives this phenotype (6):
- snt-1 (C2 domain-containing protein;Synaptotagmin-1): (allele) WB:WBVar00088803
- ric-1: (allele) WB:WBVar00143055
- unc-10 (Rab-3-interacting molecule unc-10): (allele) WB:WBVar00142961
- unc-63 (Acetylcholine receptor subunit alpha-type unc-63): (allele) WBPaper00000484
- ace-2 (Carboxylic ester hydrolase): (allele) WBPaper00000514
- ace-1 (Acetylcholinesterase 1): (allele) WBPaper00000795

Further genes annotated to more specific terms (248):
acr-2, acy-1, aex-3, agef-1, apa-2, apb-1, apm-1, aps-1, aps-2, arr-1, arx-3, bcc-1, bpnt-1, C06A1.3, C11E4.7, C24H11.1, C24H11.2, C25A8.5, C27B7.7, C30F12.2, C34F11.5, C41C4.16, C41C4.17, C56G2.15, cab-1,
cam-1, ccb-1, cdk-5, cha-1, cho-1, ckr-1, cpsf-4, csnk-1, D1081.12, D1081.4, daf-15, daf-19, daf-42, daf-7, did-2, dig-1, dkf-1, dkf-2, dlc-1, dnbp-1, drl-1, droe-4, drp-1, dys-1, eat-5,
eel-1, egl-10, egl-15, egl-21, egl-3, egl-30, egl-4, egl-8, ehs-1, elpc-1, elpc-3, end-1, epic-1, exc-6, exc-7, exoc-7, exoc-8, F13A2.4, F23H11.4, F28C6.8, F35A5.8, F42G4.6, F53F10.9, F54G2.1, F58E10.8,
fer-1, figo-1, fkh-8, flp-1, frm-8, fshr-1, fsn-1, gakh-1, glr-4, gsa-1, gsk-3, gskl-2, gsp-1, H08M01.1, hgrs-1, hid-1, hlb-1, hpk-1, hum-1, ins-19, ins-22, ins-31, inx-10, inx-15, inx-16,
inx-8, K02F3.2, K06H7.8, K10B4.3, K11G12.9, kel-3, ketn-1, kin-18, let-60, let-70, lron-4, M04C9.10, M117.3, mat-3, max-2, mctp-1, mel-46, mir-2, mir-4932, miro-1, mpk-1, mrp-5, mth-2, myo-1, myo-6,
nab-1, nasp-1, nemp-1, nep-1, nep-6, nlp-12, nlp-21, npp-6, nra-2, nra-4, nrfl-1, ogdh-1, osm-9, pacs-1, pamn-1, par-3, par-5, pat-6, pbo-1, pdhk-2, pdzd-8, pen-2, pept-1, pkc-1, pkc-2,
ppfr-1, pph-6, ppm-1.H, pptr-1, pqn-13, prx-2, pxf-1, pxn-2, R02C2.1, R10H10.4, R12C12.9, rab-10, rab-3, rack-1, rbf-1, rfip-2, ric-4, ric-7, rle-1, rpl-41.2, rpt-3, rskn-2, sad-1, sbt-1, ser-7,
shc-3, skr-3, skr-7, slc-36.2, slmp-1, slo-1, smap-1, smn-1, snb-1, snn-1, sorf-2, sos-1, spc-1, sphk-1, srpa-72, stam-1, syd-2, syd-9, T01D1.7, T06A10.108, T08B1.4, T20F5.7, T24B8.7, T25B9.5, T27A3.5,
T28D6.6, taf-5, tam-1, tap-1, tbc-7, tnsl-1, txt-1, ubc-25, ulp-4, unc-1, unc-104, unc-108, unc-11, unc-115, unc-13, unc-17, unc-18, unc-2, unc-26, unc-29, unc-3, unc-31, unc-32, unc-36, unc-41,
unc-64, unc-65, unc-68, unc-7, unc-73, unc-75, unc-78, usp-46, vha-12, vps-20, vps-26, vps-4, W10C8.5, wdfy-2, wdr-23, wwp-1, Y105E8B.17, Y69E1A.3, Y71H2AL.2, Y81G3A.1, Y81G3A.6, zig-7, ZK809.8
